embryonic thorax
Drosophila melanogaster, Alliance of Genome Resources curated wild-type expression

Any thorax of the embryo.

Identifier: FBbt:00000166
Parent terms: is a thorax; is a embryonic tagma
Child terms with annotated genes: embryonic thoracic segment (61); embryonic nervous system of thorax (95)

Genes expressed here (9):
- ap (apterous): (embryonic stage 16, in situ reporter) PMID:17298176
- ab (abrupt): (embryonic stage 14, RNA in situ) PMID:27840106; (embryonic stage 11, RNA in situ) PMID:27840106; 2 more
- Awh (Arrowhead): (embryonic stage 14, RNA in situ) PMID:27840106
- Nplp1 (Neuropeptide-like precursor 1): (embryonic stage 16, immunohistochemistry) PMID:17298176
- hth (homothorax): (embryonic stage, RNA in situ) PMID:9463350; (embryonic stage, protein expression) PMID:9463350; 1 more
- ovo (ovo): (embryonic stage 14, RNA in situ) PMID:27840106
- eya (eyes absent): (embryonic stage 17, immunohistochemistry) PMID:17298176; (embryonic stage 16, immunohistochemistry) PMID:17298176; 1 more
- cas (castor): (embryonic stage 11, immunohistochemistry) PMID:18948419; (embryonic stage 12, immunohistochemistry) PMID:18948419; 1 more
- dimm (dimmed): (embryonic stage 16, immunohistochemistry) PMID:17298176

Further genes annotated to more specific terms (142):
- ChAT (Choline acetyltransferase)
- nocte (no circadian temperature entrainment)
- unpg (unplugged)
- Gr64e (Gustatory receptor 64e)
- VGlut (Vesicular glutamate transporter)
- Trhn (Tryptophan hydroxylase neuronal)
- Ubx (Ultrabithorax)
- rpr (reaper)
- Ir52b (Ionotropic receptor 52b)
- nab (nab)
- robo2 (roundabout 2)
- Ir11a (Ionotropic receptor 11a)
- Gr5a (Gustatory receptor 5a)
- svp (seven up)
- FoxL1 (Forkhead box L1)
- Mad (Mothers against dpp)
- alka (alkaliphile)
- SerT (Serotonin transporter)
- Gr58c (Gustatory receptor 58c)
- Gr66a (Gustatory receptor 66a)
- dpn (deadpan)
- Gr28b (Gustatory receptor 28b)
- Toll-7 (Toll-7)
- Gr64c (Gustatory receptor 64c)
- Gr64a (Gustatory receptor 64a)
- NetB (Netrin-B)
- tsh (teashirt)
- Phm (Peptidylglycine-alpha-hydroxylating monooxygenase)
- gsb-n (gooseberry-neuro)
- Dop1R1 (Dopamine 1-like receptor 1)
- nan (nanchung)
- FMRFa (FMRFamide)
- Ir60c (Ionotropic receptor 60c)
- Gyc89Da (Guanylyl cyclase at 89Da)
- Ir47a (Ionotropic receptor 47a)
- pb (proboscipedia)
- Poxn (Pox neuro)
- Gr64b (Gustatory receptor 64b)
- RapGAP1 (Rap GTPase activating protein 1)
- al (aristaless)
- sn (singed)
- Pal2 (Peptidyl-alpha-hydroxyglycine-alpha-amidating lyase 2)
- Ir62a (Ionotropic receptor 62a)
- pros (prospero)
- Trpgamma (Transient receptor potential cation channel gamma)
- lms (lateral muscles scarcer)
- Gr22e (Gustatory receptor 22e)
- Gr61a (Gustatory receptor 61a)
- dac (dachshund)
- sens (senseless)
- sna (snail)
- esg (escargot)
- FMRFaR (FMRFamide Receptor)
- Lk6 (Lk6 kinase)
- Gr43a (Gustatory receptor 43a)
- Calx (Na/Ca-exchange protein)
- Kal1 (Kallmann syndrome 1)
- foxo (forkhead box, sub-group O)
- CCAP (Crustacean cardioactive peptide)
- Antp (Antennapedia)
- unc-4 (unc-4)
- Ir76b (Ionotropic receptor 76b)
- Burs (Bursicon)
- ct (cut)
- smid (smallminded)
- tgo (tango)
- fru (fruitless)
- E(spl)m7-HLH (Enhancer of split m7, helix-loop-helix)
- E(spl)mbeta-HLH (Enhancer of split mbeta, helix-loop-helix)
- Hey (Hairy/E(spl)-related with YRPW motif)
- Gr64f (Gustatory receptor 64f)
- Lk (Leucokinin)
- dib (disembodied)
- Ser (Serrate)
- Ir56b (Ionotropic receptor 56b)
- stum (stumble)
- shakB (shaking B)
- Ir7c (Ionotropic receptor 7c)
- mtt (mangetout)
- iav (inactive)
- Pal1 (Peptidyl-alpha-hydroxyglycine-alpha-amidating lyase 1)
- amon (amontillado)
- Dll (Distal-less)
- Ir25a (Ionotropic receptor 25a)
- kn (knot)
- nub (nubbin)
- Ir94e (Ionotropic receptor 94e)
- Gr68a (Gustatory receptor 68a)
- Taldo (Transaldolase)
- btd (buttonhead)
- Ir94h (Ionotropic receptor 94h)
- ppk25 (pickpocket 25)
- ara (araucan)
- Mip (Myoinhibiting peptide precursor)
- ple (pale)
- Ir52c (Ionotropic receptor 52c)
- Sp1 (Sp1)
- ppk29 (pickpocket 29)
- Rfx (Rfx)
- Wnt5 (Wnt oncogene analog 5)
- ham (hamlet)
- E(spl)mdelta-HLH (Enhancer of split mdelta, helix-loop-helix)
- rempA (reduced mechanoreceptor potential A)
- sca (scabrous)
- Ir20a (Ionotropic receptor 20a)
- Ir56d (Ionotropic receptor 56d)
- shot (short stop)
- disco (disconnected)
- Ir67a (Ionotropic receptor 67a)
- en (engrailed)
- Ir52a (Ionotropic receptor 52a)
- Root (Rootletin)
- Ir52d (Ionotropic receptor 52d)
- N (Notch)
- Gr32a (Gustatory receptor 32a)
- mys (myospheroid)
- sqz (squeeze)
- klu (klumpfuss)
- wb (wing blister)
- Scr (Sex combs reduced)
- sd (scalloped)
- gsb (gooseberry)
- caup (caupolican)
- dsx (doublesex)
- zfh1 (Zn finger homeodomain 1)
- pnr (pannier)
- ss (spineless)
- Gr33a (Gustatory receptor 33a)
- E(spl)mgamma-HLH (Enhancer of split mgamma, helix-loop-helix)
- grh (grainy head)
- ppk23 (pickpocket 23)
- Con (Connectin)
- Ir7a (Ionotropic receptor 7a)
- E(spl)m8-HLH (Enhancer of split m8, helix-loop-helix)
- nompC (no mechanoreceptor potential C)
- E(spl)m3-HLH (Enhancer of split m3, helix-loop-helix)
- jing (jing)
- pdm2 (POU domain protein 2)
- lbe (ladybird early)
- E(spl)m5-HLH (Enhancer of split m5, helix-loop-helix)
- elav (embryonic lethal abnormal vision)
- Ir56a (Ionotropic receptor 56a)
